GO term: integrator complex
Species: Mus musculus
Database: Gene Ontology annotations
Description: A protein complex that stably associates with the C-terminus of RNA polymerase II and mediates 3'-end processing of small nuclear RNAs generated by RNA polymerase II.
Identifier: GO:0032039
Parent terms: is a nuclear protein-containing complex
Aspect: cellular component
Evidence codes: IBA biological aspect of ancestor; IDA direct assay; IEA electronic annotation; ISO sequence orthology; ISS sequence or structural similarity

Genes annotated directly (11):
- Ints6l (integrator complex subunit 6 like): part of, IBA
- Ints3 (integrator complex subunit 3): part of, ISS; IEA; ISO
- Nipbl (NIPBL cohesin loading factor): part of, IDA PMID:28041881
- Ints11 (integrator complex subunit 11): part of, IDA PMID:36309014; ISS; IEA; ISO
- Ppp2ca (protein phosphatase 2 (formerly 2A), catalytic subunit, alpha isoform): part of, IEA; ISO
- Ints13 (integrator complex subunit 13): part of, IBA; IEA; ISO
- Esrrb (estrogen related receptor, beta): colocalizes with, IDA PMID:26206133
- Ints10 (integrator complex subunit 10): part of, IEA; IBA; ISO
- Ppp2r1a (protein phosphatase 2, regulatory subunit A, alpha): part of, ISO
- Ints14 (integrator complex subunit 14): part of, IEA; ISO
- Sem1 (SEM1, 26S proteasome complex subunit): part of, ISO

Genes annotated directly: part of, IEA; ISS; IBA; ISO (5):
Ints1, Ints2, Ints5, Ints7, Ints9

Genes annotated directly: part of, ISS; IBA; IEA; ISO (5):
Ints12, Ints6, Ints15, Ints4, Ints8
